Organism: Homo sapiens
Source: Harmonizome dataset GAD Gene-Disease Associations
Set type: disease
Association: gene-disease associations curated from genetic association studies
Measurement: genetic association by data aggregation from genome-wide association and other genetic association studies

Genes (18):
- ANK2 (ankyrin 2)
- BPHL (biphenyl hydrolase like)
- DLGAP1 (DLG associated protein 1)
- FAM234B (family with sequence similarity 234 member B)
- FER (FER tyrosine kinase)
- GRIK2 (glutamate ionotropic receptor kainate type subunit 2)
- LIG4 (DNA ligase 4)
- LRP8 (LDL receptor related protein 8)
- MACROD2 (mono-ADP ribosylhydrolase 2)
- MYO5A (myosin VA)
- PIEZO2 (piezo type mechanosensitive ion channel component 2)
- PLD5 (phospholipase D family member 5)
- PNLIPRP3 (pancreatic lipase related protein 3)
- PRKG1 (protein kinase cGMP-dependent 1)
- PTPRK (protein tyrosine phosphatase receptor type K)
- SAMSN1 (SAM domain, SH3 domain and nuclear localization signals 1)
- TPST1 (tyrosylprotein sulfotransferase 1)
- TRDMT1 (tRNA aspartic acid methyltransferase 1)

Set: urinalysis
disease cluster belonging to disease group renal (Genetic Association Database)
